# familial erythrocytosis 8

Organism: Homo sapiens
Source: Rat Genome Database disease ontology annotations
Evidence codes: IAGP association of genotype and phenotype

A primary polycythemia characterized by erythrocytosis and in some cases hemolytic anemia that has material basis in homozygous or compound heterozygous mutation in the BPGM gene on chromosome 7q33.

Genes annotated directly (1):
- BPGM (bisphosphoglycerate mutase): IAGP from ClinVar; IAGP from OMIM; IAGP from ClinVar PMID:1421379; 1 more

Identifier: DOID:0111630
Synonyms: Bisphosphoglycerate Mutase Deficiency; BISPHOSPHOGLYCEROMUTASE DEFICIENCY; BPGM DEFICIENCY; DEFICIENCY OF BISPHOSPHOGLYCERATE MUTASE; diphosphoglycerate mutase deficiency of erythrocyte; DPGM deficiency
Parent terms: is a primary polycythemia; is a inherited metabolic disorder
